Transcription factor: ZNF805 (zinc finger protein 805)
Species: Homo sapiens
Database: ChEA3 tissue library, retina
Content: genes co-expressed with the factor in samples of this tissue

Co-expressed genes (300):
ZNF808, KIF16B, TNRC6B, TCF20, LMTK2, VMA21, KLHL11, PHF20, DNAJC5, ZNF800, PDE8A, SNX29, ZNF91, CTD-3138B18.4, FMN1, ZNF543, NSFP1, USP32, TULP4, ARK2N, CEP192, RGPD8, PHLPP2, LRRC37A15P, KIAA0513,
ZNF544, ITPR2, ZBTB46, HECTD1, EXOC8, CFAP263, SYDE2, RP4-791K14.2, ASPHD2, CFAP47, USH2A, SNTB2, TRAPPC8, RP11-403I13.4, RMC1, SAMD8, GUCY2D, ACOX1, RP5-1187M17.10, RIMS2, DUSP10, AQP4, PNRC1, RASSF2, ANKRD12,
DGKE, PRPH2, HIPK3, SIK2, RABGEF1, RALGAPA1, ZNF782, GNB1, WDR7, CNKSR2, ANO2, SPHKAP, FAM169A, LIFR, CDS2, DISC1, SV2B, ZNF407, RETREG3, DENND4A, VPS37A, AMFR, ALKBH5, RS1, FSCN2,
LRIT1, GUCA1B, ZDHHC2, KRT8P46, ULK4, RHPN2, BHLHE23, DMD, EFR3A, RBP3, CHRM4, AC004076.9, SLC4A7, LYST, VWA8, TMEM237, THSD1, OR3A2, CA2, PDE6B, CCDC134, KCNV2, SLC6A6, RRP1B, ARL13B,
ATXN1, AIPL1, PDE6A, XIAP, RP11-582E3.4, MID2, C1orf115, MAP3K1, TMEM215, TTBK2, IMPG1, ZNF460, MBNL2, HIPK1, BACH1, MBTPS1, FBXO34, GPR160, GUCA1A, RGS9, ACSL3, USH1C, NRL, OXR1, CNGA1,
ELOVL4, GRK1, SFMBT2, STPG2, ZNF41, SCAPER, ZNF236, CPEB3, RGS9BP, CBX7, CNNM4, CAMSAP1, GPR37, ATRN, GNAT1, ALDOC, MTA2, FSBP, BANP, BRWD1, ROM1, OR5P3, NSF, YPEL2, SLC25A25,
PRELID2, ZPBP, RNF19B, MCUR1, WDR20, LIN7C, NDRG3, RIMS1, SLC9A6, ABCD2, GUCY2F, EML6, RRH, AGPAT3, VPS13D, SLC12A5, LPGAT1, NFATC3, DDC, IL6ST, SIPA1L2, PLCH2, UNC13C, ATP8A2, SPTBN1,
RAD54B, GNAT2, KIF3B, SYP, RLIM, CHD9, RELL1, SAG, FABP12, FBXL17, RP1L1, RHO, ADD1, BCL2L13, TMEM221, GRTP1, NKIRAS1, RAX2, ABCA4, SPECC1L, GDF10, GAN, PLA2G12B, LRIF1, DNAJC6,
STXBP5, BBS7, CACNA1F, LIX1, CLCN4, PCDH15, TRAJ46, PRKD3, GPR152, TF, ZNF880, PPP1R3F, EGF, DOC2B, TIGD4, PDHX, HK1, CCDC177, SLC16A14P1, CHD6, STX3, SAMD7, FAM171B, KLHL34, DNAH7,
FEM1C, CEP112, GNB5, HPCAL4, ELSPBP1, TRAJ39, IMPDH1, CLPB, KLHL8, MINAR1, TRAJ45, SLC24A1, N4BP3, ZBTB21, JPH3, AL513412.1, PDZD8, DYRK1A, GRK7, HOOK1, FRMPD1, CABP5, HS6ST1, RP11-1012A1.10, AGTPBP1,
LNP1, PRKCE, RP11-476I15.6, TASP1, GALK2, NEURL1, ZDHHC5, AKAP12, SYNPR, CATSPERT, MYNN, SYNDIG1L, MAP3K5, PCP2, NTRK2, KCNJ14, THSD7B, SERPINI1, FRMPD2, SYNGR1, ZNF483, CRX, TRIM37, APPL1, SLC34A1,
GOLGA3, LHFPL3, TRDN, WIF1, PDZPH1P, PLCG2, RP1, FRMPD4, CAMK1D, TMPPE, TRAJ38, AC011330.5, UNC119, AGT, LGALSL, MYO3A, CYTH1, TSPYL1, KRT18P33, LACTBL1, DENND5B, TRAJ34, DRD1, TRAJ42, DNAAF11
